# nicotinamide phosphoribosyltransferase activity

Organism: Bos taurus
Source: Gene Ontology annotations
Aspect: molecular function
Evidence codes: IBA biological aspect of ancestor; IEA electronic annotation

Catalysis of the reaction: diphosphate + nicotinamide mononucleotide = 5-phospho-alpha-D-ribose 1-diphosphate + H+ + nicotinamide.

Genes annotated directly (1):
- NAMPT (nicotinamide phosphoribosyltransferase): enables, IEA; IBA

Identifier: GO:0047280
Parent terms: is a pentosyltransferase activity
